# 5'-3' DNA helicase activity

Organism: Mus musculus
Source: Gene Ontology annotations
Aspect: molecular function
Evidence codes: IBA biological aspect of ancestor; IDA direct assay; IEA electronic annotation; ISO sequence orthology; ISS sequence or structural similarity; NAS non-traceable author statement

Unwinding a DNA helix in the 5' to 3' direction, driven by ATP hydrolysis.

Genes annotated directly (6):
- Setx (senataxin): enables, IEA; ISO
- Pif1 (PIF1 5'-to-3' DNA helicase): enables, IEA; IBA; ISO
- Dna2 (DNA replication helicase/nuclease 2): enables, ISS; ISO
- Ighmbp2 (immunoglobulin mu DNA binding protein 2): enables, IEA; ISS; IBA; ISO
- Upf1 (UPF1 RNA helicase and ATPase): enables, IEA; ISO
- Helb (helicase (DNA) B): enables, IDA PMID:2966639; IEA; IBA; ISO

Genes annotated directly: enables, IEA; ISS; ISO (5):
- Brip1 (BRCA1 interacting protein C-terminal helicase 1)
- Ddx11 (DEAD/H box helicase 11)
- Ercc2 (excision repair cross-complementing rodent repair deficiency, complementation group 2)
- Twnk (twinkle mtDNA helicase)
- Zgrf1 (zinc finger, GRF-type containing 1)

Complexes and other annotated entities (1):
- BRCA1-B complex: enables, NAS PMID:22369660

Identifier: GO:0043139
Synonyms: 5' to 3' DNA helicase activity; ATP-dependent 5' to 3' DNA helicase activity; ATP-dependent 5'-3' DNA helicase activity
Parent terms: is a DNA helicase activity
